TSSK6 (testis specific serine kinase 6)
Homo sapiens, KEA3, prePPI library

Content: binding partners predicted by PrePPI

Interacting proteins (421):
LMNA NOTCH1 HSP90AB1 RNF151 IBTK TSSK1B MATK CCT2 POLR1B BMX RPS6KB1 CCT5 OBSCN CHEK1 NECTIN2 ULK2 SOX3 MAP3K13 CDK4 MAK PSKH1 PEAK1 BCL2L1 EIF2AK1 TGFBR1
CAMK2B L3MBTL1 NEK3 MOS SCYL1 CCT6A PAK3 RPS6KA5 CASP3 RIPK2 CAMK2A GRK1 MAP3K19 MAPK7 PTPN5 ROS1 KALRN STK32B BAX GUCY2F MBP SYCP3 TSSK3 DEAF1 ESR1
TESK1 ASB10 PRR30 DCLK1 FOXA2 PLK4 GSG1L MYLK2 ACVR1 GNAT1 CDKL2 PIWIL1 CSNK1A1 BRSK1 ETS1 H1-4 MAPK6 DYRK1A PRKD1 CCT3 TRIB2 TGFBR2 ASB1 SEH1L AKT1
MAPK3 PRKAR1B AMHR2 FKBP5 MAPK8IP1 AFF4 ULK1 BBS2 STK40 HMGB2 HIPK4 PKN1 PRKAA1 MAST1 PRKD3 WNK2 PSKH2 KLHL10 ALK CCNB1 ADAD1 H3-4 HSP90AA1 EHMT1 SUN2
RBL1 ZBTB16 CSNK1D DCLK2 GSK3A EPHA8 STK31 NUP133 HSPA8 AURKA MSH2 HUNK H3C1 RPS6KA4 ERN2 PTK2B ZGLP1 MAP3K12 ESPN ASZ1 STK32C CCIN MAP3K10 MAPK11 TNK2
STK11 MAPK4 CELF1 PSMD2 SNRK ASPG INSRR TPGS1 REC8 CDKN2A MAP2K2 CDC42BPG APP NEK6 PRM2 MAPKAPK5 CDK3 MAPK1 GGN MAPK14 IRAK1 AXIN1 CCNE1 STAT5A IGF1R
LATS1 CDK10 TSSK4 PDGFRB MAP3K8 MAP4K5 PDPK1 MAP2K5 EPHA10 NUAK1 CTR9 CELF4 NEK4 RIPK3 H1-10 CAPZA3 UBE2B CAMK1 PTK6 MAP3K1 RPS6KA2 TRIB1 H1-7 SRC PAK1
CDKL1 FNDC3A PKN3 MTOR SUN1 KMT2B PRKCE MAP3K7 CCND1 BTK AAK1 CDK5 PRKAG1 CDK14 FLT4 MYLK3 MAP3K14 PRKCG MARK4 TP53 PNCK WDR5 ZAN PDGFRA MAP3K6
RPS6KL1 CCT7 H1-8 PRKG1 TESK2 NOTCH3 EP300 RPS6KA3 MAST2 PAK2 H2AC20 DHH TLK1 ERBB3 YBX2 GRK7 PRKCD DDX25 HSPA2 ANKRD24 PRKG2 GNAI2 FEM1B GSK3B ULK4
TEC CAMK2D KIT MARK3 PRKCA ASB16 ATP8B3 ACVR2A TCP1 CILK1 PAK5 LIMK2 PRKAA2 ANKRD65 CATSPER4 SIRT1 CDK2 HDAC6 SRPK3 PRKAR2B OCA2 PBK NEK8 TOP3B ATXN7
ANKRD42 MKNK1 CSNK1E HIPK3 MAPK8IP3 ROCK1 SQSTM1 TEX14 MKNK2 MAP4K1 NPM1 BUB1B INSR STK35 PRKACG MAPKAPK2 UBE3A BMPR1A GOPC RSF1 WBP2NL IRAK2 FANCG PHKG1 PKN2
OXSR1 H2AX JAK3 TRIB3 TOP2A STK4 WDR33 SIK1 NRBP2 EDDM3B SPEG DMRTB1 SCYL2 RBBP4 HSPA4 DMRTA1 NEURL1 NRK PAFAH1B1 STAT3 GRK4 STK25 MAP2K7 WNK1 EMD
AKT2 DYRK1B MAP3K4 PIK3R4 CAMKK1 CAMK1D CELSR2 MAP4K2 HMGA1 MEI1 PML PRKACB LTK PDE3A ILK NEK9 FIGLA BMPR1B HDAC1 NDC1 SBK1 WNK4 DAPK3 PRM3 RPS6KA1
CTNNB1 EGFR BCL2 GUCY2D BCORL1 CDK13 CSNK2A1 PLK1 HIPK2 MARK2 IKBKB MAPK15 MAST4 CDK1 PEBP1 PRKD2 MARK1 ANKRD9 PTK2 ESR2 GRK2 PRKCZ KDM4B MYLK TTBK1
SRPK2 ATM DCLK3 CCT4 RIPK1 CREBBP DMPK JAK2 PRKAR2A MAPK12 PRKCI PRKCQ EPHB4 PLK5 TBPL1 IKBKE GAPDHS FOXO3 LIMK1 PAK4 FGFR2 CDK9 CREB1 SIX5 TNP1
GLRA1 NTRK1 KNL1 TSSK2 CEP57 TLK2 USH1G PRKACA NUAK2 LEF1 PLK3 RET NUMA1 CCNA1 MASTL SYNE1 NPHP1 ACVR1B CDC37 NEK11 AR EPHA1 MAP3K2 TNNI3K CCT8
PLS3 GRK5 BRCA2 PARP10 CDKL3 RPS6KB2 PHKG2 LATS2 ITK TSSK6 BRSK2 FABP9 NEK10 PCSK4 SRMS MAP3K21 MAP3K3 MYC PRKCB TAOK2 NIM1K
